Cell type: Myeloid progenitor cell, Fetal liver
Species: Mus musculus
Database: CellMarker 2.0
Cell Ontology: CL:0000839
Papers: Comparative analysis of cell lineage differentiation during hepatogenesis in humans and mice at the single-cell transcriptome level. Cell research 2020 (PMID 32690901)
Tissue: Fetal liver
Condition: normal

Marker genes (2):
- Cd34 (CD34 antigen): experiment (PMID 32690901)
- Mpo (myeloperoxidase): experiment (PMID 32690901)
